supravalvular aortic stenosis
Homo sapiens, GenCC gene-disease validity submissions

Identifier: MONDO:0008504

Genes (1):
- ELN (elastin): definitive (autosomal dominant, Ambry Genetics); strong (autosomal dominant, Labcorp Genetics (formerly Invitae)) PMID:8364568 PMID:11175284; supportive (autosomal dominant, Orphanet) PMID:10942104 PMID:19844261; strong (autosomal dominant, PanelApp Australia) PMID:8132745 PMID:10190324
